Organism: Homo sapiens
Source: PANTHER Pathway, Enrichment Map gene sets

Genes (39):
PIK3R5, GNAI3, GNB1, GNAQ, YWHAZ, GNB2, PTGER1, RPS6KB1, GNB5, AKT2, PIK3R2, GNA11, INSR, FOXO4, AKT1, PIK3R1, SOS2, GNB4, IRS1, GNGT2, RPS6KB2, NRAS, PIK3CB, AKT3, GNGT1,
CASP9, PIK3R3, GNA14, SOS1, GNB3, GSK3B, GNAI1, PDPK1, NOS3, GNAT2, FOXO3, PIK3CA, FOXO1, GNAI2

Pathway: PI3 kinase pathway
Identifier: P00048
